Organism: Homo sapiens
Source: miEAA, miRTarBase mature

microRNAs (43):
- hsa-miR-1227-5p
- hsa-miR-1236-3p
- hsa-miR-1238-3p
- hsa-miR-1277-5p
- hsa-miR-128-1-5p
- hsa-miR-128-2-5p
- hsa-miR-181a-2-3p
- hsa-miR-190a-3p
- hsa-miR-2116-3p
- hsa-miR-2278
- hsa-miR-2861
- hsa-miR-32-5p
- hsa-miR-3686
- hsa-miR-4279
- hsa-miR-4436b-5p
- hsa-miR-4640-5p
- hsa-miR-4691-5p
- hsa-miR-4726-5p
- hsa-miR-4742-3p
- hsa-miR-4778-5p
- hsa-miR-4786-5p
- hsa-miR-5011-5p
- hsa-miR-601
- hsa-miR-6083
- hsa-miR-6165
- hsa-miR-6501-3p
- hsa-miR-6509-3p
- hsa-miR-6515-3p
- hsa-miR-670-3p
- hsa-miR-6749-3p
- hsa-miR-6762-5p
- hsa-miR-6792-3p
- hsa-miR-6817-3p
- hsa-miR-6845-5p
- hsa-miR-6873-3p
- hsa-miR-6881-3p
- hsa-miR-7110-3p
- hsa-miR-8076
- hsa-miR-877-3p
- hsa-miR-92a-3p
- hsa-miR-92b-3p
- hsa-miR-99a-3p
- hsa-miR-99b-3p

microRNA set: GRAMD1B
